DNA transposition
Aspergillus nidulans FGSC A4, Gene Ontology annotations

A type of transposition in which a transposable element (transposon) is moved to another part of a genome, either by a cut-and-paste mechanism or a replicative mechanism.

Identifier: GO:0006313
Synonyms: Class II transposition; transposition, DNA-mediated
Parent terms: is a DNA recombination; is a transposition
Aspect: biological process
Evidence codes: IEA electronic annotation

Genes annotated directly: involved in, IEA (9):
- ANIA_02616 (uncharacterized protein)
- ANIA_10256 (uncharacterized protein)
- ANIA_10846 (uncharacterized protein)
- ANIA_10649 (uncharacterized protein)
- ANIA_02670 (uncharacterized protein)
- ANIA_04289 (uncharacterized protein)
- ANIA_02635 (uncharacterized protein)
- ANIA_05253 (uncharacterized protein)
- ANIA_10632 (uncharacterized protein)
